Organism: Dictyostelium discoideum
Source: Gene Ontology annotations
Aspect: molecular function
Evidence codes: IBA biological aspect of ancestor; IDA direct assay; IEA electronic annotation; ISS sequence or structural similarity

Genes annotated directly (8):
- DDB_G0274331 (vacuolar ATP synthase subunit D): contributes to, ISS; IBA | enables, IEA
- vatM (vacuolar ATPase transmembrane subunit): contributes to, IDA PMID:8126094; IBA | enables, IEA
- vatD-2 (vacuolar ATPase subunit DVA41): contributes to, IBA | enables, IEA
- vatA (vacuolar H+-ATPase A subunit): contributes to, IBA | enables, IEA
- vatD-1 (vacuolar ATPase subunit DVA41): contributes to, IBA | enables, IEA
- vatP (vacuolar ATPase proteolipid subunit): contributes to, IDA PMID:8838672 | enables, IEA
- vatE (vacuolar H+-ATPase E subunit): enables, IEA; IBA
- vatC (H(+)-transporting ATPase): enables, IEA; IBA

Genes annotated directly: enables, IEA (5):
vatF, DDB_G0277971, DDB_G0274141, vatH, vatB

GO term: proton-transporting ATPase activity, rotational mechanism
Enables the transfer of protons from one side of a membrane to the other by a rotational mechanism according to the reaction: ATP + H2O + 4 H+(in) => ADP + phosphate + 5 H+(out).
Identifier: GO:0046961
Synonyms: hydrogen ion transporting ATPase activity, rotational mechanism
Parent terms: is a proton transmembrane transporter activity; is a ATPase-coupled monoatomic cation transmembrane transporter activity; is a ATPase activity, coupled to transmembrane movement of ions, rotational mechanism
